Skeletal muscle atrophy (part 1 of 2)
Homo sapiens, Human Phenotype Ontology gene annotations

The presence of skeletal muscular atrophy (which is also known as amyotrophy).

Identifier: HP:0003202
Synonyms: Amyotrophy; Amyotrophy involving the extremities; Muscle atrophy; Muscle atrophy, neurogenic; Muscle degeneration; Muscle hypotrophy
Parent terms: is a Abnormal skeletal muscle morphology
Child terms with annotated genes: Distal amyotrophy (234); Scapuloperoneal amyotrophy (5); Generalized amyotrophy (94); Limb-girdle muscle atrophy (38); Proximal amyotrophy (60); Lower limb amyotrophy (96); Spinal muscular atrophy (23); Nonprogressive muscular atrophy (1); Peroneal muscle atrophy (13); Upper limb amyotrophy (93); Sternocleidomastoid amyotrophy (4); Pectoralis amyotrophy (6)

Genes with this phenotype in their diseases (373):
- AARS1: Charcot-Marie-Tooth disease axonal type 2N (OMIM:613287)
- ACADM: Medium chain acyl-CoA dehydrogenase deficiency (ORPHA:42, occasional)
- ACTA1: Rigid spine syndrome (ORPHA:97244, frequent); Intermediate nemaline myopathy (ORPHA:171433, frequent); Severe congenital nemaline myopathy (ORPHA:171430, frequent); 2 more
- ADARB1: neurodevelopmental disorder with hypotonia, microcephaly, and seizures (OMIM:618862, 1/4)
- ADK: adenosine kinase deficiency (OMIM:614300, 2/2)
- ADSL: adenylosuccinate lyase deficiency (OMIM:103050)
- AGTPBP1: neurodegeneration, childhood-onset, with cerebellar atrophy (OMIM:618276, 6/13); Pontocerebellar hypoplasia type 1 (ORPHA:2254, very frequent)
- AIFM1: X-linked Charcot-Marie-Tooth disease type 4 (ORPHA:101078, very frequent); severe X-linked mitochondrial encephalomyopathy (OMIM:300816, 1/2); Severe X-linked mitochondrial encephalomyopathy (ORPHA:238329, very frequent); 1 more
- AIP: ACTH-secreting pituitary adenoma (OMIM:219090)
- ALDH18A1: autosomal recessive complex spastic paraplegia type 9B (OMIM:616586, 4/6); Autosomal recessive spastic paraplegia type 9B (ORPHA:447760, occasional)
- ALS2: Juvenile primary lateral sclerosis (ORPHA:247604, occasional); amyotrophic lateral sclerosis type 2, juvenile (OMIM:205100, 1/3); Juvenile amyotrophic lateral sclerosis (ORPHA:300605, very frequent)
- AMPD1: myopathy due to myoadenylate deaminase deficiency (OMIM:615511, 1/1)
- AMPD2: Autosomal recessive spastic paraplegia type 63 (ORPHA:401805, frequent); hereditary spastic paraplegia 63 (OMIM:615686, 1/2)
- ANG (angiogenin): Amyotrophic lateral sclerosis (ORPHA:803, frequent)
- ANTXR2: Juvenile hyaline fibromatosis (ORPHA:2028, occasional)
- ANXA11: Amyotrophic lateral sclerosis (ORPHA:803, frequent)
- AP1S2: Fried syndrome (ORPHA:85335, occasional); X-linked intellectual disability-hypotonia-facial dysmorphism-aggressive behavior syndrome (ORPHA:85329, very frequent)
- AR: Kennedy disease (ORPHA:481, very frequent)
- ARL6 (ARF like GTPase 6): Bardet-Biedl syndrome (ORPHA:110, occasional)
- ASAH1: spinal muscular atrophy-progressive myoclonic epilepsy syndrome (OMIM:159950, 6/6); Farber disease (ORPHA:333, occasional)
- ASCC1: spinal muscular atrophy with congenital bone fractures 2 (OMIM:616867)
- ATCAY: Cayman type cerebellar ataxia (OMIM:601238, 3/5)
- ATM: Ataxia-telangiectasia (ORPHA:100, frequent)
- ATP13A2: Autosomal recessive spastic paraplegia type 78 (ORPHA:513436); Juvenile amyotrophic lateral sclerosis (ORPHA:300605, very frequent)
- ATP8A2: Dysequilibrium syndrome (ORPHA:1766, frequent)
- ATXN1: Spinocerebellar ataxia type 1 (ORPHA:98755, occasional); spinocerebellar ataxia type 1 (OMIM:164400)
- ATXN2: Amyotrophic lateral sclerosis (ORPHA:803, frequent)
- ATXN3 (ataxin 3): Machado-Joseph disease type 1 (ORPHA:276238, frequent); Machado-Joseph disease type 3 (ORPHA:276244, frequent); Machado-Joseph disease type 2 (ORPHA:276241, frequent)
- B3GALNT2: Walker-Warburg syndrome (ORPHA:899, very frequent)
- B4GALNT1: Autosomal recessive spastic paraplegia type 26 (ORPHA:101006, frequent)
- B4GALT7: B4GALT7-related spondylodysplastic Ehlers-Danlos syndrome (ORPHA:75496, frequent)
- B4GAT1: Walker-Warburg syndrome (ORPHA:899, very frequent)
- BBIP1: Bardet-Biedl syndrome (ORPHA:110, occasional)
- BBS1: Bardet-Biedl syndrome (ORPHA:110, occasional)
- BBS10: Bardet-Biedl syndrome (ORPHA:110, occasional)
- BBS12: Bardet-Biedl syndrome (ORPHA:110, occasional)
- BBS2: Bardet-Biedl syndrome (ORPHA:110, occasional)
- BBS4: Bardet-Biedl syndrome (ORPHA:110, occasional)
- BBS5: Bardet-Biedl syndrome (ORPHA:110, occasional)
- BBS7: Bardet-Biedl syndrome (ORPHA:110, occasional)
- BBS9: Bardet-Biedl syndrome (ORPHA:110, occasional)
- BICD2: spinal muscular atrophy, lower extremity-predominant, 2b, prenatal onset, autosomal dominant (OMIM:618291)
- BMP1: osteogenesis imperfecta type 13 (OMIM:614856, 1/2)
- C9orf72: frontotemporal dementia and/or amyotrophic lateral sclerosis 1 (OMIM:105550)
- CA8: Dysequilibrium syndrome (ORPHA:1766, frequent)
- CAPN1: autosomal recessive spastic paraplegia type 76 (OMIM:616907, 2/8); Autosomal recessive spastic paraplegia type 76 (ORPHA:488594, frequent)
- CAPRIN1: neurodegeneration, childhood-onset, with cerebellar ataxia and cognitive decline (OMIM:620636, 2/2)
- CCNF: Amyotrophic lateral sclerosis (ORPHA:803, frequent)
- CD28 (CD28 molecule): Sézary syndrome (ORPHA:3162, occasional)
- CD59: primary CD59 deficiency (OMIM:612300)
- CEP19: Bardet-Biedl syndrome (ORPHA:110, occasional)
- CEP290 (centrosomal protein 290): Bardet-Biedl syndrome (ORPHA:110, occasional)
- CFAP410: Amyotrophic lateral sclerosis (ORPHA:803, frequent)
- CFAP418: Bardet-Biedl syndrome (ORPHA:110, occasional)
- CHCHD10: lower motor neuron syndrome with late-adult onset (OMIM:615048, 4/5); Amyotrophic lateral sclerosis (ORPHA:803, frequent)
- CHMP2B: Amyotrophic lateral sclerosis (ORPHA:803, frequent)
- CHN1: Duane retraction syndrome (ORPHA:233, occasional)
- CHRNB1: congenital myasthenic syndrome 2A (OMIM:616313, 1/1)
- CHRNE (cholinergic receptor nicotinic epsilon subunit): congenital myasthenic syndrome 4C (OMIM:608931)
- CHRNG: Autosomal recessive multiple pterygium syndrome (ORPHA:2990, occasional)
- CNBP: Proximal myotonic myopathy (ORPHA:606, very frequent)
- CNTNAP1: lethal congenital contracture syndrome 7 (OMIM:616286)
- COG3: congenital disorder of glycosylation, type IIbb (OMIM:620546, 2/4)
- COG7: COG7-congenital disorder of glycosylation (OMIM:608779)
- COG8: COG8-CDG (ORPHA:95428, frequent)
- COL12A1: Myopathic Ehlers-Danlos syndrome (ORPHA:536516, frequent)
- COL13A1: Synaptic congenital myasthenic syndrome (ORPHA:98915, occasional)
- COL25A1: Neurogenic arthrogryposis multiplex congenita (ORPHA:1143, frequent)
- COL2A1: Legg-Calvé-Perthes disease (ORPHA:2380, very frequent)
- COL4A1: Walker-Warburg syndrome (ORPHA:899, very frequent)
- COL6A1: Bethlem myopathy 1A (OMIM:158810)
- COL6A2: Ullrich congenital muscular dystrophy 1B (OMIM:620727, 2/2); Myosclerosis, Autosomal Recessive (OMIM:255600)
- COL7A1 (collagen type VII alpha 1 chain): Autosomal recessive generalized dystrophic epidermolysis bullosa, intermediate form (ORPHA:89842, frequent)
- COLQ: Synaptic congenital myasthenic syndrome (ORPHA:98915, occasional)
- COQ2: multiple system atrophy (OMIM:146500)
- CPT1A: Carnitine palmitoyl transferase 1A deficiency (ORPHA:156, very frequent)
- CPT1C: hereditary spastic paraplegia 73 (OMIM:616282, 6/6)
- CRPPA: Walker-Warburg syndrome (ORPHA:899, very frequent); ISPD-related limb-girdle muscular dystrophy R20 (ORPHA:352479, frequent)
- CTLA4: Sézary syndrome (ORPHA:3162, occasional)
- CTNS: nephropathic cystinosis (OMIM:219800)
- DAG1: Walker-Warburg syndrome (ORPHA:899, very frequent)
- DAO: Amyotrophic lateral sclerosis (ORPHA:803, frequent)
- DARS2: leukoencephalopathy with brain stem and spinal cord involvement-high lactate syndrome (OMIM:611105)
- DCTN1: Amyotrophic lateral sclerosis (ORPHA:803, frequent); amyotrophic lateral sclerosis type 1 (OMIM:105400)
- DGUOK: autosomal recessive progressive external ophthalmoplegia with mitochondrial DNA deletions 4 (OMIM:617070)
- DHH: 46,XY gonadal dysgenesis-motor and sensory neuropathy syndrome (ORPHA:168563, very frequent)
- DHTKD1 (dehydrogenase E1 and transketolase domain containing 1): Charcot-Marie-Tooth disease axonal type 2Q (OMIM:615025, 8/8)
- DIAPH1: Progressive microcephaly-seizures-cortical blindness-developmental delay syndrome (ORPHA:477814, occasional)
- DMD: Becker muscular dystrophy (ORPHA:98895, occasional); Duchenne muscular dystrophy (ORPHA:98896, very frequent)
- DNM1L: DNM1L-related encephalopathy due to mitochondrial and peroxisomal fission defect (ORPHA:330050, occasional); Autosomal dominant optic atrophy, classic form (ORPHA:98673, very rare)
- DNMT3B: Facioscapulohumeral dystrophy (ORPHA:269, very frequent)
- DUX4: Facioscapulohumeral dystrophy (ORPHA:269, very frequent)
- DUX4L1: Facioscapulohumeral dystrophy (ORPHA:269, very frequent)
- DYSF: autosomal recessive limb-girdle muscular dystrophy type 2B (OMIM:253601, 7/7)
- ELFN1: Dursun-Ozgul neurodevelopmental syndrome (OMIM:621344, 1/8)
- EMD: Emery-Dreifuss muscular dystrophy 1, X-linked (OMIM:310300, 1/1)
- ENTPD1: hereditary spastic paraplegia 64 (OMIM:615683)
- ERBB3: lethal congenital contracture syndrome 2 (OMIM:607598)
- ERBB4: Amyotrophic lateral sclerosis (ORPHA:803, frequent)
- ERCC6: Cockayne syndrome type 3 (ORPHA:90324, frequent)
- ERCC8: Cockayne syndrome type 3 (ORPHA:90324, frequent)
- ERGIC1: arthrogryposis multiplex congenita 2, neurogenic type (OMIM:208100); Neurogenic arthrogryposis multiplex congenita (ORPHA:1143, frequent)
- ERLIN1: Autosomal recessive spastic paraplegia type 62 (ORPHA:401785, occasional); Juvenile amyotrophic lateral sclerosis (ORPHA:300605, very frequent); hereditary spastic paraplegia 62 (OMIM:615681, 3/3)
- ERLIN2: Juvenile primary lateral sclerosis (ORPHA:247604, occasional); spastic paraplegia 18b, autosomal recessive (OMIM:611225)
- EXOSC3: Pontocerebellar hypoplasia type 1 (ORPHA:2254, very frequent); pontocerebellar hypoplasia type 1B (OMIM:614678)
- EXOSC8: pontocerebellar hypoplasia, type 1C (OMIM:616081, 8/11); Pontocerebellar hypoplasia type 1 (ORPHA:2254, very frequent)
- EXOSC9: Pontocerebellar hypoplasia type 1 (ORPHA:2254, very frequent)
- FAM111B (FAM111 trypsin like peptidase B): hereditary sclerosing poikiloderma with tendon and pulmonary involvement (OMIM:615704, 4/4)
- FBXL4: mitochondrial DNA depletion syndrome 13 (OMIM:615471)
- FHL1: X-linked myopathy with postural muscle atrophy (OMIM:300696, 9/9); X-Linked Scapuloperoneal Muscular Dystrophy (OMIM:300695)
- FIG4: amyotrophic lateral sclerosis type 11 (OMIM:612577); Amyotrophic lateral sclerosis (ORPHA:803, frequent)
- FKBP14: Ehlers-Danlos syndrome, kyphoscoliotic type, 2 (OMIM:614557); Kyphoscoliotic Ehlers-Danlos syndrome due to FKBP22 deficiency (ORPHA:300179, very frequent)
- FKRP: muscular dystrophy-dystroglycanopathy type B5 (OMIM:606612, 1/9); Walker-Warburg syndrome (ORPHA:899, very frequent)
- FKTN: Walker-Warburg syndrome (ORPHA:899, very frequent); muscular dystrophy-dystroglycanopathy (congenital with brain and eye anomalies), type A, 4 (OMIM:253800)
- FLNA: frontometaphyseal dysplasia 1 (OMIM:305620)
- FLNC: distal myopathy with posterior leg and anterior hand involvement (OMIM:614065)
- FLVCR1: posterior column ataxia-retinitis pigmentosa syndrome (OMIM:609033)
- FOXP2: 7q31 microdeletion syndrome (ORPHA:251061, occasional)
- FRG1: Facioscapulohumeral dystrophy (ORPHA:269, very frequent); facioscapulohumeral muscular dystrophy 1 (OMIM:158900)
- FUS: Juvenile amyotrophic lateral sclerosis (ORPHA:300605, very frequent); Amyotrophic lateral sclerosis (ORPHA:803, frequent)
- GALC: Adult Krabbe disease (ORPHA:206448, frequent)
- GBE1: glycogen storage disease due to glycogen branching enzyme deficiency (OMIM:232500)
- GDAP1: Autosomal recessive Charcot-Marie-Tooth disease with hoarseness (ORPHA:101097, very frequent); Autosomal dominant Charcot-Marie-Tooth disease type 2K (ORPHA:99944, frequent)
- GFPT1: congenital myasthenic syndrome 4C (OMIM:608931)
- GLB1: GM1 gangliosidosis type 3 (OMIM:230650)
- GLE1: lethal arthrogryposis-anterior horn cell disease syndrome (OMIM:611890); Amyotrophic lateral sclerosis (ORPHA:803, frequent); Lethal congenital contracture syndrome type 1 (ORPHA:1486, very frequent); 1 more
- GLT8D1: Amyotrophic lateral sclerosis (ORPHA:803, frequent)
- GNAS: ACTH-independent macronodular adrenal hyperplasia 1 (OMIM:219080)
- GNE: Juvenile amyotrophic lateral sclerosis (ORPHA:300605, very frequent)
- H4C11: Tessadori-van Haaften neurodevelopmental syndrome 2 (OMIM:619759, 1/1)
- HEXB: Sandhoff disease, juvenile form (ORPHA:309162, frequent); Sandhoff disease (OMIM:268800)
- HINT1: Gamstorp-Wohlfart syndrome (OMIM:137200)
- HMGA2: 12q14 microdeletion syndrome (ORPHA:94063, occasional)
- HNRNPA1: Amyotrophic lateral sclerosis (ORPHA:803, frequent)
- HNRNPA2B1: inclusion body myopathy with early-onset Paget disease with or without frontotemporal dementia 2 (OMIM:615422)
- HSPB8: myopathy, myofibrillar, 13, with rimmed vacuoles (OMIM:621078, 1/1)
- HSPG2: Schwartz-Jampel syndrome type 1 (OMIM:255800, 2/3); Schwartz-Jampel syndrome (ORPHA:800, occasional)
- HUWE1: intellectual developmental disorder, X-linked, syndromic, Turner type (OMIM:309590)
- IARS2: Leigh syndrome (ORPHA:506, occasional)
- IFRD1: Spinocerebellar ataxia type 18 (ORPHA:98771, occasional)
- IFT172: Bardet-Biedl syndrome (ORPHA:110, occasional)
- IFT27: Bardet-Biedl syndrome (ORPHA:110, occasional)
- IFT74: Bardet-Biedl syndrome (ORPHA:110, occasional)
- INSR: Donohue syndrome (OMIM:246200); Donohue syndrome (ORPHA:508, frequent)
- ISCU: hereditary myopathy with lactic acidosis due to ISCU deficiency (OMIM:255125, 1/1)
- ITGA7: congenital muscular dystrophy due to integrin alpha-7 deficiency (OMIM:613204)
- JAG2: muscular dystrophy, limb-girdle, autosomal recessive 27 (OMIM:619566, 8/23)
- KBTBD13: nemaline myopathy 6 (OMIM:609273)
- KIF1A: Hereditary sensory and autonomic neuropathy type 2 (ORPHA:970, very frequent)
- KLHL40: Severe congenital nemaline myopathy (ORPHA:171430, frequent)
- KLHL41: Intermediate nemaline myopathy (ORPHA:171433, frequent); Severe congenital nemaline myopathy (ORPHA:171430, frequent)
- KY: myofibrillar myopathy 7 (OMIM:617114, 4/4)
- LAMB2: Pierson syndrome (OMIM:609049, 1/4); Synaptic congenital myasthenic syndrome (ORPHA:98915, occasional)
- LARGE1: Walker-Warburg syndrome (ORPHA:899, very frequent)
- LEMD3: 12q14 microdeletion syndrome (ORPHA:94063, occasional)
- LETM1: neurodegeneration, childhood-onset, with multisystem involvement due to mitochondrial dysfunction (OMIM:620089, 7/10)
- LGI1: developmental and epileptic encephalopathy 121 (OMIM:621475, 3/5)
- LIMS2: autosomal recessive limb-girdle muscular dystrophy type 2W (OMIM:616827)
- LIPE: LIPE-related familial partial lipodystrophy (OMIM:615980, 3/3)
- LMNA: Congenital muscular dystrophy due to LMNA mutation (ORPHA:157973, frequent); Atypical Werner syndrome (ORPHA:79474, very frequent)
- LMOD3: nemaline myopathy 10 (OMIM:616165); Severe congenital nemaline myopathy (ORPHA:171430, frequent)
- LRP12: amyotrophic lateral sclerosis type 28 (OMIM:620452, 5/10); Amyotrophic lateral sclerosis (ORPHA:803, frequent)
- LTBP4 (latent transforming growth factor beta binding protein 4): Duchenne muscular dystrophy (ORPHA:98896, very frequent)
- LZTFL1: Bardet-Biedl syndrome (ORPHA:110, occasional)
- MAFB: Duane retraction syndrome (ORPHA:233, occasional)
- MAP3K20 (mitogen-activated protein kinase kinase kinase 20): myopathy, centronuclear, 6, with fiber-type disproportion (OMIM:617760, 4/5)
- MARS1: spastic paraplegia 70, autosomal recessive (OMIM:620323, 3/3)
- MATR3: Amyotrophic lateral sclerosis (ORPHA:803, frequent)
- MB: myopathy, sarcoplasmic body (OMIM:620286, 13/14)
- MCCC2: 3-methylcrotonyl-CoA carboxylase 2 deficiency (OMIM:210210)
- MDGA2: developmental and epileptic encephalopathy 122 (OMIM:621608, 1/7)
- MDH2: developmental and epileptic encephalopathy, 51 (OMIM:617339)
- MECP2: Rett syndrome (ORPHA:778, frequent); Rett syndrome (OMIM:312750)
- MFN2: multiple symmetric lipomatosis (OMIM:151800, 1/1)
- MINPP1 (multiple inositol-polyphosphate phosphatase 1): pontocerebellar hypoplasia, type 16 (OMIM:619527, 7/8)
- MKKS: Bardet-Biedl syndrome (ORPHA:110, occasional)
- MKS1: Bardet-Biedl syndrome (ORPHA:110, occasional)
- MLIP: myopathy with myalgia, increased serum creatine kinase, and with or without episodic rhabdomyolysis 1 (OMIM:620138, 1/1)
- MPV17: mitochondrial DNA depletion syndrome 6 (hepatocerebral type) (OMIM:256810, 1/6)
- MPZ: Charcot-Marie-Tooth disease type 1B (ORPHA:101082, frequent); neuropathy, congenital hypomyelinating, 2 (OMIM:618184); Roussy-Lévy syndrome (ORPHA:3115, occasional)
- MT-ATP8: Kearns-Sayre syndrome (ORPHA:480, frequent)
- MT-TL1: Kearns-Sayre syndrome (ORPHA:480, frequent)
- MTAP: diaphyseal medullary stenosis-bone malignancy syndrome (OMIM:112250)
- MTRFR: Autosomal recessive spastic paraplegia type 55 (ORPHA:320375, frequent); Combined oxidative phosphorylation defect type 7 (ORPHA:254930, very frequent); combined oxidative phosphorylation defect type 7 (OMIM:613559, 2/3)
- MUSK: congenital myasthenic syndrome 4C (OMIM:608931)
- MYBPC1: lethal congenital contracture syndrome 4 (OMIM:614915)
- MYH3 (myosin heavy chain 3): Autosomal recessive multiple pterygium syndrome (ORPHA:2990, occasional)
- MYMK (myomaker, myoblast fusion factor): Carey-Fineman-Ziter syndrome 1 (OMIM:254940); Carey-Fineman-Ziter syndrome (ORPHA:1358, very frequent)
- MYMX (myomixer, myoblast fusion factor): Carey-Fineman-Ziter syndrome (ORPHA:1358, very frequent)
- NALCN: hypotonia, infantile, with psychomotor retardation and characteristic facies 1 (OMIM:615419)
- NARS2: combined oxidative phosphorylation defect type 24 (OMIM:616239, 1/2)
- NBN: Nijmegen breakage syndrome (ORPHA:647, occasional)
- NDE1: NDE1-related microhydranencephaly (OMIM:605013)
- NDUFA12: mitochondrial complex I deficiency, nuclear type 23 (OMIM:618244, 1/1)
- NDUFA8: mitochondrial complex I deficiency, nuclear type 37 (OMIM:619272, 1/2)
- NDUFAF6 (NADH:ubiquinone oxidoreductase complex assembly factor 6): mitochondrial complex I deficiency, nuclear type 17 (OMIM:618239)
- NDUFB8: mitochondrial complex I deficiency, nuclear type 32 (OMIM:618252, 1/2)
- NDUFS2: mitochondrial complex I deficiency, nuclear type 6 (OMIM:618228, 1/6)
- NDUFS4: mitochondrial complex I deficiency, nuclear type 1 (OMIM:252010)
- NEB: nemaline myopathy 2 (OMIM:256030, 1/7); Intermediate nemaline myopathy (ORPHA:171433, frequent); Severe congenital nemaline myopathy (ORPHA:171430, frequent)
- NEFH: Amyotrophic lateral sclerosis (ORPHA:803, frequent); amyotrophic lateral sclerosis type 1 (OMIM:105400)
- NEFL: Charcot-Marie-Tooth disease type 1F (ORPHA:101085, very frequent)
- NEK1: amyotrophic lateral sclerosis, susceptibility to, 24 (OMIM:617892, 1/3); Amyotrophic lateral sclerosis (ORPHA:803, frequent)
